infection, post allograft
Homo sapiens, Harmonizome dataset GAD Gene-Disease Associations

disease cluster belonging to disease group infection (Genetic Association Database)

Set type: disease
Association: gene-disease associations curated from genetic association studies
Measurement: genetic association by data aggregation from genome-wide association and other genetic association studies

Genes (8):
HLA-A, HLA-B, HLA-DPA1, HLA-DPB1, HLA-DQA1, HLA-DQB1, HLA-DRB1, HLA-DRB5
